Disease: transient infantile liver failure
Species: Caenorhabditis elegans
Database: Alliance of Genome Resources disease annotations
Description: A liver disease that is characterized by elevated liver enzymes, jaundice, vomiting, coagulopathy, and hyperbilirubinemia, and the presence of increased serum lactate and that has material basis in homozygous or compound heterozygous mutation in the TRMU gene, which is involved in mitochondrial protein translation, on chromosome 22q13.
Identifier: DOID:0080778
Synonyms: ACUTE INFANTILE LIVER FAILURE DUE TO SYNTHESIS DEFECT OF MTDNA-ENCODED PROTEINS; LFIT
Parent terms: is a autosomal recessive disease; is a Acute Liver Failure
Evidence codes: IEA electronic annotation

Associated genes (1):
- mttu-1 (putative mitochondrial tRNA-specific 2-thiouridylase 1): implicated via orthology, IEA based on TRMU (Hsa)
